# klippel-trenaunay syndrome

Organism: Homo sapiens
Source: Harmonizome dataset DISEASES Text-mining Gene-Disease Association Evidence Scores
Set type: disease
Association: gene-disease associations from automated text-mining of biomedical literature
Measurement: association by text-mining

A rare congenital syndrome characterized by large cutaneous hemangiomata with hypertrophy of the related bones and soft tissues. (Human Disease Ontology, DOID_2926)

Genes (32):
AGGF1, RASA1, GLMN, KRIT1, PDCD10, SOX18, FOXC2, CMC1, TNFSF12, ACVRL1, TAF1, DAB2, RAP1A, TIE1, EPHB4, NOTCH3, NOTCH4, COL3A1, IGF2R, FLT4, IGF2, IKBKG, MMP12, TYRO3, KCNQ1,
TIMP3, PTEN, F8, SERPINC1, PIK3CA, PDGFB, AMH
